Gene list: Biliary atresia extrahepatic
Species: Homo sapiens
Database: Enrichr library Rare Diseases AutoRIF Gene Lists
Set type: genes associated with a disease
Resource: https://amp.pharm.mssm.edu/geneshot/

Genes (165):
ABCB11, ABCB4, ABCC2, ABO, ADD3, ADM, AFP, ALB, ANG, APC, APCS, ARC, ARF6, ATP8B1, BAD, BAMBI, BAX, C2, CASP1, CASP3, CCK, CCL17, CCL2, CCL3, CCL4,
CCL5, CCN2, CCR2, CCR5, CD14, CD177, CD28, CD34, CD4, CD40, CD68, CD80, CD86, CEACAM5, CFC1, CFP, CFTR, CIC, CIT, CLDN2, COIL, CPE, CPM, CXCL10, CXCL13,
CXCL2, CXCL5, CXCL9, CXCR2, CYP7A1, DCDC2, DDC, EFEMP1, EGF, EGFR, EPCAM, ERCC4, FAS, FGF2, FOS, FOXF1, FOXP3, GAN, GATA6, GDA, GLI2, GPC1, GRP, HAMP, HEBP1,
HES1, HHEX, HLA-A, HLA-B, HLA-DRB1, HLX, HNF1B, HP, ICAM1, IFIH1, IFNG, IGF1, IL10, IL13, IL17C, IL18, IL1R1, IL1RAP, IL21R, IL2RG, IL32, IL33, IL7, INHA, INVS,
IRF3, IRF7, IRF9, ITCH, JAG1, KIT, KLRK1, KRT18, KRT7, KRT8, LAMC2, LGALS3, MAF, MARS1, MIP, MKI67, MMP8, MMP9, MX1, MYD88, MYO5B, NCAM1, NFE2L2, NGF, NLRP3,
NOG, NOTCH1, NOTCH2, NOTCH3, NUCLEOLIN, PCNA, PHB1, PIGA, PKD2, PKHD1, PPP2R2A, PROM1, PTER, PTH, RAN, RELA, RIGI, S100A4, SHH, SLC25A13, SLC4A3, SMAD2, SOX17, SPP1, SRL,
SSTR2, STAT1, STAT3, TGFB1, TIMP1, TLR3, TLR4, TNF, TNFSF10, TP53, TTPA, TYR, VCAM1, VIP, XPNPEP1
